Organism: Xenopus tropicalis
Source: Alliance of Genome Resources disease annotations
Evidence codes: IEA electronic annotation

Associated genes (1):
- hyou1 (hypoxia up-regulated 1): implicated via orthology, IEA based on HYOU1 (Hsa)

Disease: immunodeficiency 59
A B cell and dendritic cell deficiency characterized by granulocytopenia, B-cell and dentritic cell deficiency, recurrent septic infections of the respiratory tract, skin, and mucous membranes, and stress-induced hypoglycemia that has material basis in homozygous or compound heterozygous mutation in the HYOU1 gene on chromosome 11q23.3.
Identifier: DOID:0111974
Synonyms: granulocytopenia with immunoglobin abnormality; granulocytopenia with immunoglobulin abnormality; HYOU1-RELATED CONDITION; IMD59; immunodeficiency 59 and hypoglycemia
Parent terms: is a autosomal recessive disease; is a B cell and dendritic cell deficiency; is a agranulocytosis; is a agammaglobulinemia
